Organism: Homo sapiens
Source: miEAA, GO Annotations indirect mature

microRNAs (26):
hsa-miR-1256, hsa-miR-139-5p, hsa-miR-181a-2-3p, hsa-miR-183-5p, hsa-miR-190a-5p, hsa-miR-190b-5p, hsa-miR-192-5p, hsa-miR-19a-3p, hsa-miR-19b-3p, hsa-miR-215-5p, hsa-miR-29c-3p, hsa-miR-3145-3p, hsa-miR-3156-3p, hsa-miR-32-3p, hsa-miR-3671, hsa-miR-3688-3p, hsa-miR-3907, hsa-miR-4301, hsa-miR-4433a-5p, hsa-miR-4735-5p, hsa-miR-4762-5p, hsa-miR-5002-5p, hsa-miR-5588-3p, hsa-miR-607, hsa-miR-6715b-3p,
hsa-miR-8076

microRNA set: positive regulation of striated muscle tissue development (GO:0045844)
